Organism: Saccharomyces cerevisiae S288C
Source: Alliance of Genome Resources disease annotations
Evidence codes: IEA electronic annotation

Associated genes (1):
- GCD2 (translation initiation factor eIF2B subunit delta): implicated via orthology, IEA based on EIF2B4 (Hsa)

Disease: leukoencephalopathy with vanishing white matter 4
A leukoencephalopathy with vanishing white matter that has material basis in compound heterozygous mutation in the EIF2B4 gene on chromosome 2p23.
Identifier: DOID:0070371
Synonyms: EIF2B4-RELATED CONDITION; leukoencephalopathy with vanishing white matter 4, with or without ovarian failure; VWM4
Parent terms: is a leukoencephalopathy with vanishing white matter
